# regulation of interleukin-1 production

Organism: Canis lupus familiaris
Source: Gene Ontology annotations
Aspect: biological process
Evidence codes: IEA electronic annotation

Any process that modulates the frequency, rate, or extent of interleukin-1 production.

Genes annotated directly (1):
- ANXA1 (annexin A1): involved in, IEA

Further genes annotated to more specific terms (47):
- APOA1 (apolipoprotein A1)
- ARRB2 (arrestin beta 2)
- CARD8 (caspase recruitment domain family member 8)
- CASP4 (caspase 4, apoptosis-related cysteine peptidase)
- CCR7 (C-C motif chemokine receptor 7)
- CD36 (CD36 molecule)
- CPTP (ceramide-1-phosphate transfer protein)
- EGR1 (early growth response 1)
- F2RL1 (F2R like trypsin receptor 1)
- FFAR1 (free fatty acid receptor 1)
- FFAR4 (free fatty acid receptor 4)
- FZD5 (frizzled class receptor 5)
- GAS6 (growth arrest specific 6)
- GHRL (ghrelin and obestatin prepropeptide)
- GLTPD2 (glycolipid transfer protein domain containing 2)
- GSDMD (gasdermin D)
- HAVCR2 (hepatitis A virus cellular receptor 2)
- HK1 (hexokinase 1)
- HMGB1 (high mobility group box 1)
- IL16 (interleukin 16)
- IL6 (interleukin 6)
- INAVA (innate immunity activator)
- ISL1 (ISL LIM homeobox 1)
- JAK2 (Janus kinase 2)
- MALT1 (MALT1 paracaspase)
- MEFV (MEFV innate immunity regulator, pyrin)
- MYD88 (MYD88 innate immune signal transduction adaptor)
- NLRP1 (NLR family pyrin domain containing 1)
- NLRP10 (NLR family pyrin domain containing 10)
- NLRP12 (NLR family pyrin domain containing 12)
- NOD2 (nucleotide binding oligomerization domain containing 2)
- NR1H4 (nuclear receptor subfamily 1 group H member 4)
- P2RX7 (purinergic receptor P2X 7)
- PANX1 (pannexin 1)
- PANX2 (pannexin 2)
- PANX3 (pannexin 3)
- PYCARD (PYD and CARD domain containing)
- S100A13 (S100 calcium binding protein A13)
- SERPINB1 (serpin family B member 1)
- STAT3 (signal transducer and activator of transcription 3)
- TLR4 (toll like receptor 4)
- TLR8 (toll like receptor 8)
- TMED10 (transmembrane p24 trafficking protein 10)
- TNF (tumor necrosis factor)
- TRIM16 (tripartite motif containing 16)
- USP50 (ubiquitin specific peptidase 50)
- WNT5A (Wnt family member 5A)

Identifier: GO:0032652
Synonyms: regulation of IL-1 production
Parent terms: is a regulation of cytokine production
Regulates: regulates interleukin-1 production
Child terms with annotated genes: regulation of interleukin-1 alpha production (4); regulation of interleukin-1 beta production (36); negative regulation of interleukin-1 production (13); positive regulation of interleukin-1 production (35)
